GO term: oocyte growth
Species: Macaca mulatta
Database: Gene Ontology annotations
Description: The developmental growth process in which an oocyte irreversibly increases in size over time by accretion and biosynthetic production of matter similar to that already present.
Identifier: GO:0001555
Parent terms: is a developmental process involved in reproduction; is a developmental cell growth; part of oocyte development
Aspect: biological process
Evidence codes: IEA electronic annotation

Genes annotated directly (1):
- KMT2D (lysine methyltransferase 2D): involved in, IEA
